Organism: Drosophila melanogaster
Source: FlyBase gene groups

Members (12):
- Uros2 (Uroporphyrinogen III synthase 2)
- Gmd (GDP-mannose 4,6-dehydratase)
- CG14881 (uncharacterized protein)
- Pbgs (Porphobilinogen synthase)
- Eno (Enolase)
- CG8778 (uncharacterized protein)
- Pcd (pterin-4a-carbinolamine dehydratase)
- Naxd (NAD(P)HX dehydratase)
- CG11134 (uncharacterized protein)
- Cbs (Cystathionine beta-synthase)
- CG2794 (uncharacterized protein)
- Uros1 (Uroporphyrinogen III synthase 1)

Gene group: Unclassified hydro-lyases (HLYA-U)
Identifier: FBgg0000887
Parent terms: subgroup of Hydro-lyases (HLYA)
